Transcription factor: Msc (musculin)
Species: Mus musculus
Database: DoRothEA, low-confidence levels D and E
Confidence scale: A (highest, curated) to E (lowest, predicted from motifs or co-expression)

Confidence D, negative mode of regulation (5):
Cdc25a, Cdc6, Dkk1, Lta, Mcm7

Confidence D, positive mode of regulation (6):
- Il2ra (interleukin 2 receptor, alpha chain)
- Il10 (interleukin 10)
- Ifng (interferon gamma)
- Foxp3 (forkhead box P3)
- Mmp2 (matrix metallopeptidase 2)
- Ctla4 (cytotoxic T-lymphocyte-associated protein 4)
